KDSR
Homo sapiens, miEAA, NPInter mature

microRNAs (46):
hsa-miR-922 hsa-miR-4291 hsa-miR-28-3p hsa-miR-1252-5p hsa-miR-376a-5p hsa-miR-424-3p hsa-miR-3148 hsa-miR-371a-3p hsa-miR-16-1-3p hsa-miR-495-3p hsa-miR-944 hsa-miR-586 hsa-miR-490-3p hsa-miR-607 hsa-miR-613 hsa-miR-555 hsa-miR-548p hsa-miR-15b-3p hsa-miR-4261 hsa-miR-15a-3p hsa-miR-148b-3p hsa-miR-519b-3p hsa-miR-519a-3p hsa-miR-2052 hsa-miR-559
hsa-miR-224-3p hsa-miR-576-3p hsa-miR-562 hsa-miR-148a-3p hsa-miR-340-3p hsa-miR-1-3p hsa-miR-610 hsa-miR-519c-3p hsa-miR-570-3p hsa-miR-6838-5p hsa-miR-544a hsa-miR-195-3p hsa-miR-152-3p hsa-miR-760 hsa-miR-155-3p hsa-miR-497-3p hsa-miR-3163 hsa-miR-142-3p hsa-miR-548k hsa-miR-503-5p hsa-miR-374b-3p
